Gene set: BYSL
Species: Homo sapiens
Database: Enrichr library huMAP
Set type: proteins that physically interact with the named protein or belong to its complex
Resource: http://proteincomplexes.org/

Genes (12):
RPS15, PARN, RPS3, RPS13, NPM1, ZNF622, FBL, NOC4L, RPS8, RPS3A, DHPS, TSR1
